# Ctbp1 (C-terminal binding protein 1)

Organism: Mus musculus
Source: RegNetwork

Targets (24):
Tcf7l2, Pou5f1, Tcf7, Rab24, Hdac1, Pak1, Mecom, Zfpm1, Skor1, Glis2, Kcnma1, Sox2, Tcf7l1, Hdac2, Ikzf1, Lef1, Rbpj, Zeb1, Fos, Runx1, Cdh1, Kdm2b, Hdac9, Rbpjl
